Organism: Homo sapiens
Source: miEAA, miRPathDB Reactome mature

microRNAs (70):
- hsa-let-7a-5p
- hsa-let-7b-5p
- hsa-miR-107
- hsa-miR-1180-3p
- hsa-miR-1276
- hsa-miR-1293
- hsa-miR-138-5p
- hsa-miR-146a-3p
- hsa-miR-148a-3p
- hsa-miR-152-3p
- hsa-miR-15a-5p
- hsa-miR-15b-5p
- hsa-miR-16-5p
- hsa-miR-185-5p
- hsa-miR-186-5p
- hsa-miR-221-3p
- hsa-miR-296-3p
- hsa-miR-299-5p
- hsa-miR-31-3p
- hsa-miR-31-5p
- hsa-miR-3161
- hsa-miR-323a-3p
- hsa-miR-324-5p
- hsa-miR-328-3p
- hsa-miR-330-3p
- hsa-miR-34a-5p
- hsa-miR-3619-3p
- hsa-miR-363-5p
- hsa-miR-3654
- hsa-miR-382-3p
- hsa-miR-3935
- hsa-miR-3940-5p
- hsa-miR-423-3p
- hsa-miR-424-5p
- hsa-miR-4312
- hsa-miR-4483
- hsa-miR-4507
- hsa-miR-455-5p
- hsa-miR-4766-5p
- hsa-miR-4776-5p
- hsa-miR-497-5p
- hsa-miR-5004-3p
- hsa-miR-5007-5p
- hsa-miR-5693
- hsa-miR-582-5p
- hsa-miR-6125
- hsa-miR-615-3p
- hsa-miR-628-3p
- hsa-miR-629-5p
- hsa-miR-6508-5p
- hsa-miR-652-3p
- hsa-miR-671-5p
- hsa-miR-6745
- hsa-miR-6748-5p
- hsa-miR-6750-5p
- hsa-miR-6756-5p
- hsa-miR-6766-5p
- hsa-miR-6782-3p
- hsa-miR-6793-5p
- hsa-miR-6822-3p
- hsa-miR-6822-5p
- hsa-miR-6839-3p
- hsa-miR-744-5p
- hsa-miR-760
- hsa-miR-8057
- hsa-miR-8067
- hsa-miR-92b-5p
- hsa-miR-93-5p
- hsa-miR-98-5p
- hsa-miR-99a-5p

microRNA set: Gene Silencing by RNA
